# Sorafenib

Organism: Homo sapiens
Source: Harmonizome dataset DrugBank Drug Targets
Set type: drug
Association: protein-drug associations by manual literature curation
Measurement: association by literature curation

Genes (26):
ABCB1, ABCC2, ABCC4, ABCG2, BRAF, CYP1A2, CYP2B6, CYP2C19, CYP2C8, CYP2C9, CYP2D6, CYP3A4, CYP3A5, CYP3A7, FGFR1, FLT1, FLT3, FLT4, KDR, KIT, PDGFRB, RAF1, RALBP1, RET, UGT1A1,
UGT1A9

Link: http://www.drugbank.ca/drugs/DB00398
